Organism: Homo sapiens
Source: Harmonizome
Sets of genes/proteins extracted from pathway figures in research publications using optical character recognition, updated for 2024

IRS1, MTOR, PKD1, PKD2 (PMC3185489__F2; Some of the effects brought about by HCV on insulin signaling in hepatocytes (Pathway Figure Optical Character Recognition, ))
GLI1, PTCH1, SMO, SUFU (PMC10777970__F7; Hedgehog (Hh) signaling pathway (Pathway Figure Optical Character Recognition, ))
CALD1, PDK1, PTEN (PMC10989365__F6; CALD1 facilitates epithelial-mesenchymal transition progression in gastric cancer cells by modulating the PI3K-Akt pathway (Pathway Figure Optical Character Recognition, ))
ATF2, MT-CO2, IFNG, JAK1, JAK2 (PMC1186689__F1; Interferon-Gamma-dependent tyrosine phosphorylation of MEKK4 via Pyk2 is regulated by annexin II and SHP2 in keratinocytes (Pathway Figure Optical Character Recognition, ))
LATS1, LATS2, MYC, SAV1 (PMC11200741__F3; Outline of the Hippo signalling pathway (Pathway Figure Optical Character Recognition, ))
ASL, ASS1, BCAT1, GLS (PMC10141515__F5; Differentially expressed proteins of the glutamine metabolic pathway in ovarian cancer (Pathway Figure Optical Character Recognition, ))
CCNB1, CDK2, CDK4, E2F4, TNF (PMC11015656__F2; 20S proteasome inhibitors and their targets (Pathway Figure Optical Character Recognition, ))
APC, CKAP4, DKK3, LRP5, LRP6, ROR2 (PMC10778571__F3; Pathways regulated by DKK-3: insights into DKK-3 functions (Pathway Figure Optical Character Recognition, ))
CD4, HMGB1, IRF3, IRF7, MYD88, TLR7 (PMC10138595__F1; Cytokine Storm and ALI/ARDS Induced by Influenza Virus Infection (Pathway Figure Optical Character Recognition, ))
BAD, BAX, CASP3 (PMC3068086__F7; Schematic overview of the network of enriched pathways related to HIV disease progression (Pathway Figure Optical Character Recognition, ))
ADA, APP, OMP, PREP (PMC10590753__F11; Differentially expressed proteins and metabolites KEGG annotation and visual analysis in the purine metabolism pathway (Pathway Figure Optical Character Recognition, ))
ATR, BRCA2, FANCD2, FANCI, USP1 (PMC3069698__F1; The Fanconi Anemia and Breast Cancer Susceptibility Pathways (Pathway Figure Optical Character Recognition, ))
CD44, MMP2 (PMC10540641__F9; Schematic representing the manufacturing process of a targeted delivery system (Pathway Figure Optical Character Recognition, ))
BAD, FES, PC (PMC10990851__F8; Metabolic pathway map of biosynthesis related to photosynthesis (Pathway Figure Optical Character Recognition, ))
CAMKK2, LANCL2, MYD88, TLR4 (PMC11084589__F4; Possible targeting pathway of ABA in PD (Pathway Figure Optical Character Recognition, ))
CASQ2, HRC, TEC, TH, TNC, TRDN (PMC10288531__F2A; Differential Pathway Expression of Cardiac Muscle Contraction Pathway (Pathway Figure Optical Character Recognition, ))
CD40, LTB, RELA, RELB (PMC2515336__F2; Representation of the two NFKB signaling pathways (Pathway Figure Optical Character Recognition, ))
HTR1B, LRP5, TPH1 (PMC2936065__F2; The Lrp5-dependent regulation of bone formation through inhibition of tph1 expression and 5-HT synthesis in enterochromaffin cells (Pathway Figure Optical Character Recognition, ))
ATM, ATR, POT1, TERT, TPP1 (PMC10136030__F1; Structure and functions of telomeres (Pathway Figure Optical Character Recognition, ))
CCND1, CTNNB1, IL1B, NLRP3, PKM, SQSTM1 (PMC11061361__F2; LIPUS holds potential as an effective approach to counteract synovial inflammation and fibrosis (Pathway Figure Optical Character Recognition, ))
MT-CO2, EGFR, GAB1, GRB2, MTOR, PDK1 (PMC2097959__F2; INTEGRATING RADIOTHERAPY WITH EGFR ANTAGONISTS AND OTHER MOLECULAR THERAPEUTICS FOR THE TREATMENT OF HEAD AND NECK CANCER (Pathway Figure Optical Character Recognition, ))
APC, CAT, NLK, RHOA, ROR2 (PMC2610122__F1; Classical view of three independent Wnt signalling pathways (Pathway Figure Optical Character Recognition, ))
CGAS, IRF3, TNF (PMC11188434__F0; GUP can effectively inhibit the activation of cGAS-STING pathway induced by multiple stimuli and reduce the expression of type I interferon and pro-inflammatory cytokines (Pathway Figure Optical Character Recognition, ))
CTNNB1, DNMT3B, ELK1, GSTP1, NOX4, SRF (PMC10148646__F1; Molecular and Clinical Features of Hepatocellular Carcinoma in Patients with HBV-HDV Infection (Pathway Figure Optical Character Recognition, ))
CHI3L1, GSK3B, LGALS3, LGALS3BP, METTL3, MTOR (PMC10526262__F2; Importance of M1-and M2-Polarized Macrophages in Glioma and as Potential Treatment Targets (Pathway Figure Optical Character Recognition, ))
CDC42, ERG28, GSC2, MND1, MSH6, PKP1 (PMC2837985__F9; Proposed model for the regulatory mechanisms of the Ras and cAMP signaling pathways in stress response and antifungal drug susceptibility in C (Pathway Figure Optical Character Recognition, ))
CCR2, LPA, PC (PMC2674738__F1; Circulating blood monocytes adhere to activated endothelium at sites of disease or injury (Pathway Figure Optical Character Recognition, ))
EGFR, INSR, LIF, LIFR, OSM, PDGFA (PMC10388552__F6; Aberrations in ion channels interacting with lipid metabolism and epithelial–mesenchymal transition in esophageal squamous cell carcinoma (Pathway Figure Optical Character Recognition, ))
MCU, MCUB, MICU1, MICU2, MICU3 (PMC10526485__F2; Mitochondrial Calcium Uniporter (MCU): Molecular Identity and Role in Human Diseases (Pathway Figure Optical Character Recognition, ))
BGN, FAP, FBXW7, HMGB1, JAK2, STAT3 (PMC10377491__F1; Landscape of Small Leucine-Rich Proteoglycan Impact on Cancer Pathogenesis with a Focus on Biglycan and Lumican (Pathway Figure Optical Character Recognition, ))

Collection: PFOCR Pathway Figure Associations 2024
